Set: TP53
Species: Homo sapiens
Database: Harmonizome dataset MotifMap Predicted Transcription Factor Targets
Description: tumor protein p53. This gene encodes a tumor suppressor protein containing transcriptional activation, DNA binding, and oligomerization domains. The encoded protein responds to diverse cellular stresses to regulate expression of target genes, thereby inducing cell cycle arrest, apoptosis, senescence, DNA repair, or changes in metabolism. Mutations in this gene are associated with a variety of human cancers, including hereditary cancers such as Li-Fraumeni syndrome. Alternative splicing of this gene and the use of alternate promoters result in multiple transcript variants and isoforms. Additional isoforms have also been shown to result from the use of alternate translation initiation codons (PMIDs: 12032546, 20937277). [provided by RefSeq, Feb 2013] (NCBI Entrez Gene Database, 7157)
Set type: transcription factor
Association: target gene-transcription factor associations predicted using known transcription factor binding site motifs
Measurement: association by computational motif search

Genes (2):
RPS19, BAX
